Organism: Homo sapiens
Source: miEAA, GO Annotations indirect mature

microRNAs (854):
hsa-let-7a-2-3p, hsa-let-7a-5p, hsa-let-7b-5p, hsa-let-7c-5p, hsa-let-7d-5p, hsa-let-7e-5p, hsa-let-7f-5p, hsa-let-7g-3p, hsa-let-7g-5p, hsa-let-7i-5p, hsa-miR-1-3p, hsa-miR-100-3p, hsa-miR-101-3p, hsa-miR-103a-3p, hsa-miR-106a-3p, hsa-miR-106a-5p, hsa-miR-106b-5p, hsa-miR-107, hsa-miR-10a-5p, hsa-miR-10b-3p, hsa-miR-1178-3p, hsa-miR-1183, hsa-miR-1184, hsa-miR-1193, hsa-miR-1207-3p,
hsa-miR-1207-5p, hsa-miR-122-5p, hsa-miR-1224-3p, hsa-miR-1226-3p, hsa-miR-1226-5p, hsa-miR-1227-3p, hsa-miR-1228-3p, hsa-miR-1228-5p, hsa-miR-1237-3p, hsa-miR-1238-5p, hsa-miR-124-3p, hsa-miR-1245a, hsa-miR-1245b-5p, hsa-miR-1248, hsa-miR-1249-5p, hsa-miR-1250-3p, hsa-miR-1251-5p, hsa-miR-1252-3p, hsa-miR-1255a, hsa-miR-1255b-5p, hsa-miR-125a-3p, hsa-miR-126-5p, hsa-miR-1260a, hsa-miR-1260b, hsa-miR-1263,
hsa-miR-1267, hsa-miR-1275, hsa-miR-1279, hsa-miR-1286, hsa-miR-1289, hsa-miR-129-5p, hsa-miR-1291, hsa-miR-1295a, hsa-miR-1295b-5p, hsa-miR-1297, hsa-miR-1298-3p, hsa-miR-1302, hsa-miR-1304-3p, hsa-miR-1305, hsa-miR-1306-5p, hsa-miR-130a-3p, hsa-miR-130a-5p, hsa-miR-130b-3p, hsa-miR-132-3p, hsa-miR-1321, hsa-miR-1323, hsa-miR-1324, hsa-miR-1343-3p, hsa-miR-1343-5p, hsa-miR-137-3p,
hsa-miR-138-5p, hsa-miR-139-3p, hsa-miR-143-5p, hsa-miR-144-3p, hsa-miR-145-3p, hsa-miR-1468-3p, hsa-miR-146b-5p, hsa-miR-1470, hsa-miR-148a-3p, hsa-miR-148b-3p, hsa-miR-149-3p, hsa-miR-149-5p, hsa-miR-150-5p, hsa-miR-151a-5p, hsa-miR-152-3p, hsa-miR-153-5p, hsa-miR-154-5p, hsa-miR-155-5p, hsa-miR-15a-5p, hsa-miR-15b-3p, hsa-miR-15b-5p, hsa-miR-16-2-3p, hsa-miR-16-5p, hsa-miR-17-5p, hsa-miR-181b-2-3p,
hsa-miR-181b-3p, hsa-miR-1825, hsa-miR-1827, hsa-miR-183-3p, hsa-miR-183-5p, hsa-miR-184, hsa-miR-185-5p, hsa-miR-186-3p, hsa-miR-186-5p, hsa-miR-187-5p, hsa-miR-18a-3p, hsa-miR-18a-5p, hsa-miR-18b-3p, hsa-miR-190a-3p, hsa-miR-1910-3p, hsa-miR-1911-5p, hsa-miR-1912-3p, hsa-miR-192-3p, hsa-miR-192-5p, hsa-miR-193b-3p, hsa-miR-194-5p, hsa-miR-195-3p, hsa-miR-195-5p, hsa-miR-197-3p, hsa-miR-1976,
hsa-miR-198, hsa-miR-199a-5p, hsa-miR-19a-3p, hsa-miR-19b-3p, hsa-miR-200a-3p, hsa-miR-200c-5p, hsa-miR-202-3p, hsa-miR-203b-3p, hsa-miR-204-3p, hsa-miR-204-5p, hsa-miR-205-3p, hsa-miR-20a-5p, hsa-miR-20b-5p, hsa-miR-21-5p, hsa-miR-211-5p, hsa-miR-2115-5p, hsa-miR-2116-3p, hsa-miR-212-3p, hsa-miR-212-5p, hsa-miR-214-3p, hsa-miR-214-5p, hsa-miR-215-5p, hsa-miR-216b-3p, hsa-miR-218-5p, hsa-miR-219a-2-3p,
hsa-miR-219b-3p, hsa-miR-221-3p, hsa-miR-221-5p, hsa-miR-222-3p, hsa-miR-223-5p, hsa-miR-2277-3p, hsa-miR-23a-3p, hsa-miR-23a-5p, hsa-miR-23b-3p, hsa-miR-23b-5p, hsa-miR-23c, hsa-miR-24-3p, hsa-miR-2467-3p, hsa-miR-25-3p, hsa-miR-2682-5p, hsa-miR-26a-5p, hsa-miR-26b-5p, hsa-miR-27a-3p, hsa-miR-27b-3p, hsa-miR-296-3p, hsa-miR-29a-3p, hsa-miR-29c-3p, hsa-miR-29c-5p, hsa-miR-300, hsa-miR-301a-3p,
hsa-miR-301b-3p, hsa-miR-302a-3p, hsa-miR-302b-3p, hsa-miR-302c-3p, hsa-miR-302c-5p, hsa-miR-302d-3p, hsa-miR-302e, hsa-miR-302f, hsa-miR-3064-5p, hsa-miR-30a-5p, hsa-miR-30c-5p, hsa-miR-30d-5p, hsa-miR-31-3p, hsa-miR-31-5p, hsa-miR-3120-3p, hsa-miR-3120-5p, hsa-miR-3121-3p, hsa-miR-3123, hsa-miR-3125, hsa-miR-3126-3p, hsa-miR-3133, hsa-miR-3135b, hsa-miR-3142, hsa-miR-3144-5p, hsa-miR-3150a-3p,
hsa-miR-3155a, hsa-miR-3155b, hsa-miR-3157-3p, hsa-miR-3157-5p, hsa-miR-3166, hsa-miR-3173-3p, hsa-miR-3175, hsa-miR-3180-5p, hsa-miR-3192-5p, hsa-miR-3194-5p, hsa-miR-3195, hsa-miR-3197, hsa-miR-3198, hsa-miR-320a-3p, hsa-miR-320c, hsa-miR-323a-3p, hsa-miR-324-5p, hsa-miR-325, hsa-miR-326, hsa-miR-328-3p, hsa-miR-329-3p, hsa-miR-330-3p, hsa-miR-331-3p, hsa-miR-335-5p, hsa-miR-33a-3p,
hsa-miR-33a-5p, hsa-miR-33b-3p, hsa-miR-33b-5p, hsa-miR-342-3p, hsa-miR-34a-5p, hsa-miR-34b-5p, hsa-miR-34c-3p, hsa-miR-3606-3p, hsa-miR-361-5p, hsa-miR-3611, hsa-miR-3612, hsa-miR-3613-3p, hsa-miR-3614-3p, hsa-miR-3616-3p, hsa-miR-3616-5p, hsa-miR-3619-3p, hsa-miR-3619-5p, hsa-miR-362-3p, hsa-miR-3620-3p, hsa-miR-3622b-5p, hsa-miR-3646, hsa-miR-3649, hsa-miR-3652, hsa-miR-3660, hsa-miR-3661,
hsa-miR-3663-5p, hsa-miR-3664-5p, hsa-miR-3666, hsa-miR-3667-3p, hsa-miR-367-5p, hsa-miR-3672, hsa-miR-3678-3p, hsa-miR-3680-3p, hsa-miR-3689d, hsa-miR-3690, hsa-miR-3691-3p, hsa-miR-3692-5p, hsa-miR-371a-3p, hsa-miR-371b-3p, hsa-miR-372-3p, hsa-miR-373-3p, hsa-miR-374a-5p, hsa-miR-374b-3p, hsa-miR-376a-3p, hsa-miR-376a-5p, hsa-miR-377-5p, hsa-miR-378a-3p, hsa-miR-378a-5p, hsa-miR-378j, hsa-miR-381-3p,
hsa-miR-382-3p, hsa-miR-382-5p, hsa-miR-383-3p, hsa-miR-3908, hsa-miR-3910, hsa-miR-3916, hsa-miR-3918, hsa-miR-3919, hsa-miR-3921, hsa-miR-3922-5p, hsa-miR-3925-5p, hsa-miR-3927-5p, hsa-miR-3928-3p, hsa-miR-3929, hsa-miR-3934-5p, hsa-miR-3940-5p, hsa-miR-3941, hsa-miR-3942-5p, hsa-miR-409-3p, hsa-miR-410-3p, hsa-miR-412-3p, hsa-miR-421, hsa-miR-423-3p, hsa-miR-424-5p, hsa-miR-425-5p,
hsa-miR-4252, hsa-miR-4253, hsa-miR-4254, hsa-miR-4256, hsa-miR-4263, hsa-miR-4266, hsa-miR-4270, hsa-miR-4279, hsa-miR-4282, hsa-miR-4284, hsa-miR-4292, hsa-miR-4294, hsa-miR-4295, hsa-miR-4298, hsa-miR-4306, hsa-miR-4308, hsa-miR-4309, hsa-miR-4310, hsa-miR-4312, hsa-miR-4314, hsa-miR-4326, hsa-miR-4328, hsa-miR-4420, hsa-miR-4423-5p, hsa-miR-4430,
hsa-miR-4434, hsa-miR-4436b-3p, hsa-miR-4438, hsa-miR-4441, hsa-miR-4447, hsa-miR-4452, hsa-miR-4465, hsa-miR-4466, hsa-miR-4469, hsa-miR-4472, hsa-miR-4477a, hsa-miR-4478, hsa-miR-4480, hsa-miR-4481, hsa-miR-4485-5p, hsa-miR-4493, hsa-miR-4495, hsa-miR-449c-5p, hsa-miR-4507, hsa-miR-4509, hsa-miR-4510, hsa-miR-4514, hsa-miR-4516, hsa-miR-451b, hsa-miR-452-3p,
hsa-miR-4522, hsa-miR-4524a-3p, hsa-miR-4524b-3p, hsa-miR-4525, hsa-miR-4526, hsa-miR-4528, hsa-miR-4534, hsa-miR-4539, hsa-miR-454-3p, hsa-miR-454-5p, hsa-miR-455-3p, hsa-miR-455-5p, hsa-miR-4632-5p, hsa-miR-4634, hsa-miR-4635, hsa-miR-4639-3p, hsa-miR-4643, hsa-miR-4644, hsa-miR-4646-5p, hsa-miR-4648, hsa-miR-4649-3p, hsa-miR-4651, hsa-miR-4653-5p, hsa-miR-4658, hsa-miR-4659a-3p,
hsa-miR-4659b-3p, hsa-miR-466, hsa-miR-4665-5p, hsa-miR-4666a-5p, hsa-miR-4667-3p, hsa-miR-4667-5p, hsa-miR-4668-3p, hsa-miR-4676-5p, hsa-miR-4680-5p, hsa-miR-4682, hsa-miR-4684-5p, hsa-miR-4685-5p, hsa-miR-4686, hsa-miR-4687-3p, hsa-miR-4690-3p, hsa-miR-4690-5p, hsa-miR-4691-5p, hsa-miR-4692, hsa-miR-4693-3p, hsa-miR-4695-3p, hsa-miR-4695-5p, hsa-miR-4698, hsa-miR-4699-3p, hsa-miR-4700-3p, hsa-miR-4700-5p,
hsa-miR-4703-5p, hsa-miR-4705, hsa-miR-4714-5p, hsa-miR-4715-3p, hsa-miR-4716-3p, hsa-miR-4717-5p, hsa-miR-4719, hsa-miR-4721, hsa-miR-4722-3p, hsa-miR-4722-5p, hsa-miR-4723-5p, hsa-miR-4726-3p, hsa-miR-4727-5p, hsa-miR-4728-5p, hsa-miR-4731-5p, hsa-miR-4739, hsa-miR-4740-3p, hsa-miR-4742-3p, hsa-miR-4744, hsa-miR-4745-5p, hsa-miR-4746-3p, hsa-miR-4753-5p, hsa-miR-4755-3p, hsa-miR-4755-5p, hsa-miR-4756-3p,
hsa-miR-4756-5p, hsa-miR-4757-5p, hsa-miR-4758-5p, hsa-miR-4763-3p, hsa-miR-4766-3p, hsa-miR-4768-3p, hsa-miR-4769-3p, hsa-miR-4775, hsa-miR-4776-3p, hsa-miR-4776-5p, hsa-miR-4777-3p, hsa-miR-4779, hsa-miR-4781-5p, hsa-miR-4785, hsa-miR-4786-3p, hsa-miR-4789-5p, hsa-miR-4793-3p, hsa-miR-4794, hsa-miR-4795-3p, hsa-miR-4795-5p, hsa-miR-4799-5p, hsa-miR-4803, hsa-miR-484, hsa-miR-485-3p, hsa-miR-485-5p,
hsa-miR-490-3p, hsa-miR-491-3p, hsa-miR-495-3p, hsa-miR-497-3p, hsa-miR-497-5p, hsa-miR-498-5p, hsa-miR-5001-3p, hsa-miR-5002-5p, hsa-miR-5003-3p, hsa-miR-5006-3p, hsa-miR-5006-5p, hsa-miR-5007-3p, hsa-miR-5008-3p, hsa-miR-5009-3p, hsa-miR-500b-3p, hsa-miR-501-3p, hsa-miR-5010-5p, hsa-miR-5011-5p, hsa-miR-502-3p, hsa-miR-503-5p, hsa-miR-504-3p, hsa-miR-504-5p, hsa-miR-505-5p, hsa-miR-506-5p, hsa-miR-508-5p,
hsa-miR-5089-5p, hsa-miR-5090, hsa-miR-5094, hsa-miR-510-3p, hsa-miR-511-3p, hsa-miR-512-3p, hsa-miR-513a-3p, hsa-miR-513b-3p, hsa-miR-513b-5p, hsa-miR-513c-3p, hsa-miR-515-3p, hsa-miR-516a-3p, hsa-miR-516b-3p, hsa-miR-517-5p, hsa-miR-5187-5p, hsa-miR-518a-3p, hsa-miR-518b, hsa-miR-518c-3p, hsa-miR-518d-3p, hsa-miR-518f-3p, hsa-miR-5193, hsa-miR-5196-3p, hsa-miR-519a-3p, hsa-miR-519b-3p, hsa-miR-519c-3p,
hsa-miR-519d-3p, hsa-miR-519e-3p, hsa-miR-520a-3p, hsa-miR-520a-5p, hsa-miR-520b-3p, hsa-miR-520c-3p, hsa-miR-520d-3p, hsa-miR-520d-5p, hsa-miR-520e-3p, hsa-miR-520g-3p, hsa-miR-520h, hsa-miR-524-5p, hsa-miR-525-5p, hsa-miR-526b-3p, hsa-miR-532-3p, hsa-miR-539-3p, hsa-miR-541-3p, hsa-miR-542-5p, hsa-miR-545-3p, hsa-miR-548a-5p, hsa-miR-548aa, hsa-miR-548ab, hsa-miR-548ad-5p, hsa-miR-548ae-5p, hsa-miR-548aj-5p,
hsa-miR-548ak, hsa-miR-548am-5p, hsa-miR-548an, hsa-miR-548ap-3p, hsa-miR-548ap-5p, hsa-miR-548aq-5p, hsa-miR-548ar-5p, hsa-miR-548as-5p, hsa-miR-548at-5p, hsa-miR-548au-5p, hsa-miR-548av-5p, hsa-miR-548aw, hsa-miR-548ay-5p, hsa-miR-548az-5p, hsa-miR-548b-5p, hsa-miR-548bb-5p, hsa-miR-548c-3p, hsa-miR-548c-5p, hsa-miR-548d-5p, hsa-miR-548e-5p, hsa-miR-548f-5p, hsa-miR-548g-5p, hsa-miR-548h-5p, hsa-miR-548i, hsa-miR-548j-5p,
hsa-miR-548k, hsa-miR-548l, hsa-miR-548m, hsa-miR-548n, hsa-miR-548o-3p, hsa-miR-548o-5p, hsa-miR-548p, hsa-miR-548t-3p, hsa-miR-548t-5p, hsa-miR-548v, hsa-miR-548w, hsa-miR-548x-5p, hsa-miR-548y, hsa-miR-550a-3p, hsa-miR-551b-5p, hsa-miR-5571-5p, hsa-miR-5580-3p, hsa-miR-5582-5p, hsa-miR-5585-3p, hsa-miR-5589-5p, hsa-miR-559, hsa-miR-5590-5p, hsa-miR-5685, hsa-miR-5688, hsa-miR-5689,
hsa-miR-5692a, hsa-miR-5693, hsa-miR-5696, hsa-miR-5698, hsa-miR-5701, hsa-miR-5703, hsa-miR-573, hsa-miR-574-5p, hsa-miR-575, hsa-miR-576-5p, hsa-miR-577, hsa-miR-578, hsa-miR-579-3p, hsa-miR-581, hsa-miR-582-5p, hsa-miR-583, hsa-miR-586, hsa-miR-589-5p, hsa-miR-590-3p, hsa-miR-590-5p, hsa-miR-593-5p, hsa-miR-602, hsa-miR-603, hsa-miR-605-3p, hsa-miR-607,
hsa-miR-6071, hsa-miR-6072, hsa-miR-6074, hsa-miR-6077, hsa-miR-6079, hsa-miR-608, hsa-miR-6125, hsa-miR-6126, hsa-miR-6127, hsa-miR-6129, hsa-miR-6130, hsa-miR-6131, hsa-miR-6132, hsa-miR-6133, hsa-miR-615-3p, hsa-miR-6165, hsa-miR-619-5p, hsa-miR-623, hsa-miR-624-3p, hsa-miR-625-5p, hsa-miR-627-5p, hsa-miR-628-3p, hsa-miR-631, hsa-miR-634, hsa-miR-640,
hsa-miR-642a-3p, hsa-miR-642b-3p, hsa-miR-646, hsa-miR-649, hsa-miR-6499-3p, hsa-miR-650, hsa-miR-6501-5p, hsa-miR-6504-3p, hsa-miR-6504-5p, hsa-miR-6506-5p, hsa-miR-6507-5p, hsa-miR-651-5p, hsa-miR-6510-5p, hsa-miR-6511a-3p, hsa-miR-6511a-5p, hsa-miR-6511b-3p, hsa-miR-6511b-5p, hsa-miR-6512-3p, hsa-miR-6513-3p, hsa-miR-6514-3p, hsa-miR-6514-5p, hsa-miR-652-3p, hsa-miR-654-3p, hsa-miR-654-5p, hsa-miR-658,
hsa-miR-660-3p, hsa-miR-663b, hsa-miR-664a-5p, hsa-miR-664b-3p, hsa-miR-665, hsa-miR-671-5p, hsa-miR-6719-3p, hsa-miR-6720-5p, hsa-miR-6721-5p, hsa-miR-6727-3p, hsa-miR-6730-3p, hsa-miR-6731-5p, hsa-miR-6734-3p, hsa-miR-6734-5p, hsa-miR-6735-5p, hsa-miR-6737-3p, hsa-miR-6742-3p, hsa-miR-6744-3p, hsa-miR-6746-5p, hsa-miR-6747-3p, hsa-miR-6749-3p, hsa-miR-675-5p, hsa-miR-6750-5p, hsa-miR-6751-5p, hsa-miR-6752-3p,
hsa-miR-6752-5p, hsa-miR-6754-3p, hsa-miR-6754-5p, hsa-miR-6755-3p, hsa-miR-6756-3p, hsa-miR-6756-5p, hsa-miR-6758-5p, hsa-miR-6759-5p, hsa-miR-6760-5p, hsa-miR-6763-5p, hsa-miR-6765-5p, hsa-miR-6766-5p, hsa-miR-6769a-5p, hsa-miR-6769b-5p, hsa-miR-6770-5p, hsa-miR-6771-3p, hsa-miR-6771-5p, hsa-miR-6773-3p, hsa-miR-6775-3p, hsa-miR-6775-5p, hsa-miR-6777-3p, hsa-miR-6777-5p, hsa-miR-6778-3p, hsa-miR-6781-5p, hsa-miR-6782-3p,
hsa-miR-6783-3p, hsa-miR-6785-5p, hsa-miR-6790-3p, hsa-miR-6790-5p, hsa-miR-6791-3p, hsa-miR-6791-5p, hsa-miR-6792-3p, hsa-miR-6792-5p, hsa-miR-6793-3p, hsa-miR-6793-5p, hsa-miR-6794-3p, hsa-miR-6794-5p, hsa-miR-6795-5p, hsa-miR-6797-5p, hsa-miR-6800-5p, hsa-miR-6803-5p, hsa-miR-6804-5p, hsa-miR-6807-5p, hsa-miR-6808-5p, hsa-miR-6809-5p, hsa-miR-6811-3p, hsa-miR-6811-5p, hsa-miR-6812-3p, hsa-miR-6815-5p, hsa-miR-6817-5p,
hsa-miR-6818-5p, hsa-miR-6820-5p, hsa-miR-6821-3p, hsa-miR-6822-3p, hsa-miR-6822-5p, hsa-miR-6825-5p, hsa-miR-6827-5p, hsa-miR-6828-3p, hsa-miR-6828-5p, hsa-miR-6829-3p, hsa-miR-6832-3p, hsa-miR-6834-3p, hsa-miR-6834-5p, hsa-miR-6835-5p, hsa-miR-6836-3p, hsa-miR-6836-5p, hsa-miR-6837-3p, hsa-miR-6837-5p, hsa-miR-6838-5p, hsa-miR-6839-5p, hsa-miR-6841-3p, hsa-miR-6842-5p, hsa-miR-6843-3p, hsa-miR-6845-3p, hsa-miR-6847-3p,
hsa-miR-6848-3p, hsa-miR-6849-3p, hsa-miR-6851-3p, hsa-miR-6851-5p, hsa-miR-6852-5p, hsa-miR-6856-3p, hsa-miR-6856-5p, hsa-miR-6858-3p, hsa-miR-6859-5p, hsa-miR-6862-5p, hsa-miR-6864-3p, hsa-miR-6865-5p, hsa-miR-6866-5p, hsa-miR-6867-5p, hsa-miR-6868-3p, hsa-miR-6870-5p, hsa-miR-6873-5p, hsa-miR-6875-3p, hsa-miR-6878-3p, hsa-miR-6878-5p, hsa-miR-6879-5p, hsa-miR-6883-5p, hsa-miR-6884-5p, hsa-miR-6887-3p, hsa-miR-6887-5p,
hsa-miR-6888-3p, hsa-miR-6889-3p, hsa-miR-6889-5p, hsa-miR-6890-3p, hsa-miR-6891-3p, hsa-miR-6891-5p, hsa-miR-6893-5p, hsa-miR-6895-5p, hsa-miR-7-1-3p, hsa-miR-7-2-3p, hsa-miR-708-5p, hsa-miR-7106-3p, hsa-miR-7109-5p, hsa-miR-7110-5p, hsa-miR-7111-5p, hsa-miR-7113-3p, hsa-miR-7113-5p, hsa-miR-7151-3p, hsa-miR-7157-3p, hsa-miR-7157-5p, hsa-miR-7158-3p, hsa-miR-7160-5p, hsa-miR-7162-5p, hsa-miR-744-3p, hsa-miR-744-5p,
hsa-miR-760, hsa-miR-761, hsa-miR-764, hsa-miR-766-3p, hsa-miR-767-3p, hsa-miR-767-5p, hsa-miR-769-3p, hsa-miR-7703, hsa-miR-7843-5p, hsa-miR-7977, hsa-miR-802, hsa-miR-8054, hsa-miR-8055, hsa-miR-8057, hsa-miR-8062, hsa-miR-8063, hsa-miR-8064, hsa-miR-8065, hsa-miR-8069, hsa-miR-8070, hsa-miR-8073, hsa-miR-8075, hsa-miR-8079, hsa-miR-8081, hsa-miR-8082,
hsa-miR-8085, hsa-miR-8089, hsa-miR-8485, hsa-miR-873-5p, hsa-miR-874-3p, hsa-miR-874-5p, hsa-miR-877-3p, hsa-miR-877-5p, hsa-miR-889-3p, hsa-miR-892b, hsa-miR-892c-5p, hsa-miR-9-5p, hsa-miR-92a-1-5p, hsa-miR-92a-2-5p, hsa-miR-92a-3p, hsa-miR-92b-5p, hsa-miR-93-3p, hsa-miR-93-5p, hsa-miR-935, hsa-miR-936, hsa-miR-937-5p, hsa-miR-939-3p, hsa-miR-939-5p, hsa-miR-940, hsa-miR-942-5p,
hsa-miR-944, hsa-miR-95-5p, hsa-miR-98-5p, hsa-miR-99a-5p

microRNA set: RNA endonuclease activity (GO:0004521)
